Sciatic Nerve
Homo sapiens, miEAA, miRWalk Organs mature

microRNAs (2):
- hsa-miR-214-3p
- hsa-miR-145-5p
